outward rectifier potassium channel activity
Homo sapiens, Gene Ontology annotations

Enables the transmembrane transfer of a potassium ion by an outwardly-rectifying voltage-gated channel. An outwardly rectifying current-voltage relation is one where at any given driving force the outward flow of K+ ions exceeds the inward flow for the opposite driving force.

Identifier: GO:0015271
Parent terms: is a voltage-gated potassium channel activity
Child terms with annotated genes: A-type (transient outward) potassium channel activity (4)
Aspect: molecular function
Evidence codes: IBA biological aspect of ancestor; IDA direct assay; IEA electronic annotation; IMP mutant phenotype; ISS sequence or structural similarity

Genes annotated directly (15):
- KCNA2 (potassium voltage-gated channel subfamily A member 2): enables, IEA
- KCNA5 (potassium voltage-gated channel subfamily A member 5): enables, IDA PMID:12970345; IMP PMID:16236819; IEA
- KCNB1 (potassium voltage-gated channel subfamily B member 1): enables, IEA
- KCNK10 (potassium two pore domain channel subfamily K member 10): enables, IDA PMID:26919430; IBA
- KCNK16 (potassium two pore domain channel subfamily K member 16): enables, IDA PMID:26919430; IDA PMID:34032641; IDA PMID:36063992; IBA
- KCNK17 (potassium two pore domain channel subfamily K member 17): enables, IDA PMID:26919430; IDA PMID:36063992; IBA
- KCNK18 (potassium two pore domain channel subfamily K member 18): enables, IDA PMID:12754259; IDA PMID:26919430; IBA
- KCNK2 (potassium two pore domain channel subfamily K member 2): enables, ISS; IBA; IEA
- KCNK3 (potassium two pore domain channel subfamily K member 3): enables, IDA PMID:26919430; IBA; IEA
- KCNK4 (potassium two pore domain channel subfamily K member 4): enables, IDA PMID:26919430; IBA
- KCNK5 (potassium two pore domain channel subfamily K member 5): enables, IDA PMID:26919430; IDA PMID:36063992; IBA
- KCNK9 (potassium two pore domain channel subfamily K member 9): enables, IDA PMID:26919430; IDA PMID:38630723; IBA; IEA
- KCNQ1 (potassium voltage-gated channel subfamily Q member 1): enables, IDA PMID:11101505; IDA PMID:25705178; IDA PMID:9312006; IBA
- KCNT1 (potassium sodium-activated channel subfamily T member 1): enables, ISS; IBA; IEA
- PKD2 (polycystin 2, transient receptor potential cation channel): enables, ISS; IEA

Genes annotated directly: enables, IBA (5):
KCNK12, KCNK13, KCNK6, KCNK7, KCNT2

Complexes and other annotated entities (1):
- KCNQ1-KCNE1 I(Ks) channel complex: enables, IDA PMID:31834838

Further genes annotated to more specific terms (4):
- KCNIP2 (potassium voltage-gated channel interacting protein 2)
- KCND2 (potassium voltage-gated channel subfamily D member 2)
- KCND1 (potassium voltage-gated channel subfamily D member 1)
- KCND3 (potassium voltage-gated channel subfamily D member 3)
